Elevated circulating sFASL concentration
Homo sapiens, Human Phenotype Ontology gene annotations

The concentration of sFASL (soluble FASL, soluble FAS-ligand) in the blood circulation is above the upper limit of normal.

Identifier: HP:6000017
Parent terms: is a Abnormal circulating protein concentration

Genes with this phenotype in their diseases (3):
- CASP10 (caspase 10): Autoimmune lymphoproliferative syndrome (ORPHA:3261, occasional)
- FAS (Fas cell surface death receptor): Autoimmune lymphoproliferative syndrome (ORPHA:3261, occasional)
- FASLG (Fas ligand): Autoimmune lymphoproliferative syndrome (ORPHA:3261, occasional)
